Gene set: PMC1435944__F6
Species: Homo sapiens
Database: Harmonizome dataset PFOCR Pathway Figure Associations 2024
Description: Graphical Interface for the KnowledgeNet of candidate genes for hypertension (Pathway Figure Optical Character Recognition, )
Study: PMC1435944
Link: https://pfocr.wikipathways.org/figures/PMC1435944__F6.html
Set type: pathway
Association: protein-pathway associations extracted from figures in published literature
Measurement: association by literature curation

Genes (27):
PTGS2, INS, VDR, NPPA, ADRB3, AGT, PPARG, NPY, CCL2, EGFR, NR0B2, EDNRA, CRH, NPR3, LEP, GNAS, NPR2, AGTRAP, PRSS8, IGF1, MME, ADRB2, REN, CYBA, NPPB,
NR4A2, IRS1
